# NONHSAG015231

Organism: Homo sapiens
Source: miEAA, NPInter mature

microRNAs (7):
- hsa-miR-195-3p
- hsa-miR-15b-5p
- hsa-miR-497-3p
- hsa-miR-424-5p
- hsa-miR-613
- hsa-miR-186-3p
- hsa-miR-16-1-3p
